Punicalin
Homo sapiens, Probes & Drugs

Targets (14):
- MAPK1 (mitogen-activated protein kinase 1): biochemical pActivity 4.9
- KDM4E (lysine demethylase 4E): biochemical pActivity 6.25
- BLM (BLM RecQ like helicase): biochemical pActivity 6.15
- TGR: biochemical pActivity 4.8
- MAPT (microtubule associated protein tau): biochemical pActivity 4.95
- KMT2A (lysine methyltransferase 2A): biochemical pActivity 4.2
- FBXO3 (F-box protein 3): biochemical pActivity 5.4
- FFP: biochemical pActivity 5.45
- POLB (DNA polymerase beta): biochemical pActivity 6.8
- GAA (alpha glucosidase): biochemical pActivity 5.85
- USP2 (ubiquitin specific peptidase 2): biochemical pActivity 6.3
- MCL1 (MCL1 apoptosis regulator, BCL2 family member): biochemical pActivity 5.81
- TDP1 (tyrosyl-DNA phosphodiesterase 1): biochemical pActivity 6.85
- RECQL (RecQ like helicase): biochemical pActivity 6.4
